urogenital system development
Mus musculus, Gene Ontology annotations

The process whose specific outcome is the progression of the urogenital system over time, from its formation to the mature structure.

Identifier: GO:0001655
Parent terms: is a system development; is a animal gross anatomical part developmental process
Child terms with annotated genes: prostate gland development (50); cloaca development (2)
Aspect: biological process
Evidence codes: IBA biological aspect of ancestor; IEP expression pattern; IGI genetic interaction; IMP mutant phenotype; ISO sequence orthology; TAS traceable author statement

Genes annotated directly (17):
- Nog (noggin): acts upstream of or within, IMP (results in development of urorectal septum) PMID:18028901
- Hells (helicase, lymphoid specific): acts upstream of or within, IMP PMID:11325543
- Osr1 (odd-skipped related transcription factor 1): involved in, IMP PMID:16223478; IBA
- Ephb3 (Eph receptor B3): involved in, IMP PMID:15223334
- Gata2 (GATA binding protein 2): acts upstream of or within, IMP (results in development of nephric duct of male, mesonephric portion) PMID:9822612; IMP (results in development of Mullerian tubercle) PMID:9822612
- Nkx3-1 (NK3 homeobox 1): involved in, IEP PMID:9142502; TAS PMID:9621431
- Pax2 (paired box 2): acts upstream of or within, IMP (results in development of nephric duct) PMID:8575306; IMP (results in development of paramesonephric duct) PMID:8575306 | involved in, IGI with Pax8 PMID:12435636
- Acvr1 (activin A receptor, type 1): acts upstream of or within, ISO
- Acd (adrenocortical dysplasia): acts upstream of or within, IMP PMID:15537664
- Ephb2 (Eph receptor B2): involved in, IMP PMID:15223334
- Pax8 (paired box 8): involved in, IGI with Pax2 PMID:12435636
- Lhx1 (LIM homeobox protein 1): acts upstream of or within, IMP (results in development of nephric duct) PMID:15930111
- Amh (anti-Mullerian hormone): acts upstream of or within, ISO
- Pbx1 (pre B cell leukemia homeobox 1): acts upstream of or within, IMP (results in development of Mullerian tubercle) PMID:14595835
- Foxb1 (forkhead box B1): involved in, IEP PMID:11170346
- Crkl (Crk like proto-oncogene, adaptor protein): acts upstream of or within, IMP PMID:28439006
- Osr2 (odd-skipped related 2): involved in, IBA

Further genes annotated to more specific terms (49):
- Ahr (aryl-hydrocarbon receptor)
- Ar (androgen receptor)
- Bmp4 (bone morphogenetic protein 4)
- Cd44 (CD44 antigen)
- Ctnnb1 (catenin beta 1)
- Cyp19a1 (cytochrome P450, family 19, subfamily a, polypeptide 1)
- Cyp7b1 (cytochrome P450, family 7, subfamily b, polypeptide 1)
- Esr1 (estrogen receptor 1 (alpha))
- Esr2 (estrogen receptor 2 (beta))
- Fem1b (fem 1 homolog b)
- Fgf10 (fibroblast growth factor 10)
- Fgfr2 (fibroblast growth factor receptor 2)
- Fkbp4 (FK506 binding protein 4)
- Foxa1 (forkhead box A1)
- Frs2 (fibroblast growth factor receptor substrate 2)
- Gli1 (GLI-Kruppel family member GLI1)
- Gli2 (GLI-Kruppel family member GLI2)
- Gli3 (GLI-Kruppel family member GLI3)
- Hoxa10 (homeobox A10)
- Hoxa11 (homeobox A11)
- Hoxa13 (homeobox A13)
- Hoxb13 (homeobox B13)
- Hoxd13 (homeobox D13)
- Id4 (inhibitor of DNA binding 4)
- Igf1 (insulin-like growth factor 1)
- Igf1r (insulin-like growth factor I receptor)
- Mmp2 (matrix metallopeptidase 2)
- Notch1 (notch 1)
- Plag1 (pleiomorphic adenoma gene 1)
- Plaur (plasminogen activator, urokinase receptor)
- Prlr (prolactin receptor)
- Psap (prosaposin)
- Ptch1 (patched 1)
- Pten (phosphatase and tensin homolog)
- Rara (retinoic acid receptor, alpha)
- Rarg (retinoic acid receptor, gamma)
- Rln1 (relaxin 1)
- Rxra (retinoid X receptor alpha)
- Serpinb5 (serine (or cysteine) peptidase inhibitor, clade B, member 5)
- Sfrp1 (secreted frizzled-related protein 1)
- Shh (sonic hedgehog signaling molecule)
- Smarcc1 (SWI/SNF related BAF chromatin remodeling complex subunit C1)
- Sox9 (SRY (sex determining region Y)-box 9)
- Stat5a (signal transducer and activator of transcription 5A)
- Tnc (tenascin C)
- Trp63 (transformation related protein 63)
- Ube3a (ubiquitin protein ligase E3A)
- Wdr77 (WD repeat domain 77)
- Wnt11 (WNT family member 11)
